# Epiphyseal dysplasia hearing loss dysmorphism

Organism: Homo sapiens
Source: Enrichr library Rare Diseases AutoRIF ARCHS4 Predictions
Set type: genes associated with a disease
Resource: https://amp.pharm.mssm.edu/geneshot/

Genes (200):
ABL1, ACIN1, ACTN1, ACTN4, ADAMTS12, ADAMTS7, ADCY6, ADGRL2, AFAP1, AFDN, AGRN, AJUBA, AKT1, AMOTL1, ANKRD52, AP2A1, APP, ARFGAP1, ARHGAP35, ARHGEF17, ASAP3, ASXL1, ATN1, ATRN, B4GALNT4,
BAG6, BCAR1, BLTP2, BMP1, CAPN2, CARM1, CDC42BPB, CDH2, CEMIP2, CHD4, CHPF, CHST3, CKAP4, CNOT12, COL16A1, COL18A1, COL1A2, COL22A1, COL3A1, COL4A2, COL4A5, COL4A6, COL5A1, COL5A2, COL7A1,
CPSF1, CTNNA1, CTNNB1, CTNND1, CUL7, DAB2IP, DAG1, DBN1, DCHS1, DENND2B, DOCK1, DVL3, DYNC1H1, ECE1, EFNB2, EIF4G1, EPHA2, EPHB4, ERF, EXT1, FADS2, FAM168B, FAT1, FIGNL2, FKBP10,
FLNA, FOXP4, FSCN1, FSTL1, FZD2, GALNT2, GANAB, GCN1, GIPC1, GPC1, GPR107, GTF3C1, HDLBP, HMGA2, HUWE1, HYOU1, IGFBP2, INPPL1, INTS1, IRS1, ITGA3, ITGB1, ITPR3, KIF1C, KIRREL1,
LAMB1, LAMB2, LAMC1, LLGL1, LMNB2, LRP5, LZTS2, MAP4, MARVELD1, MAST2, MDFI, MDK, MEGF8, MLEC, MOGS, MPRIP, MPZL1, MRC2, MYH9, MYO1C, MYOF, NDST1, NEO1, NFE2L1, NIBAN2,
NID1, NOTCH2, NUMA1, NYNRIN, OBSL1, PDIA4, PDLIM7, PKM, PLCG1, PLEKHG5, PLOD1, PLXNA1, PLXNB1, PLXNB2, POFUT2, PRRC2A, PRRC2B, PRTG, PTK7, PTMS, PTPN21, PTPRF, PTPRK, PTPRS, PTTG1IP,
PXDN, RAB11FIP5, RAD23B, RAI1, RCN1, RCOR2, RHBDF1, RRBP1, SCRIB, SEC16A, SEC61A1, SELENON, SERPINH1, SH3BP4, SH3PXD2A, SH3PXD2B, SHC1, SHROOM3, SLC12A4, SLC39A7, SMG5, SMO, SMTN, SNX33, SORBS3,
SPARC, SPTAN1, SPTBN1, SPTBN5, SREBF2, TAOK2, TEAD1, TEAD2, TEAD3, TENM3, TGFB2, TJP1, TMEM132A, TMEM63B, TPM1, TRIO, TSPAN9, TTYH3, UBA1, VAV2, VCL, VCP, YAP1, ZC3H7B, ZNF664
